18410693-TableS14
Homo sapiens, Harmonizome dataset GeneSigDB Published Gene Signatures

Study: PMID:18410693
Link: http://genesigdb.org/genesigdb/signaturedetail.jsp?signatureId=18410693-TableS14
Set type: PubMedID
Association: gene-PubMedID associations by PubMedID of publication reporting gene signature
Measurement: association by data aggregation

Genes (66):
ABHD3, ANO1, ARHGAP29, ARHGEF4, BIRC7, C1QBP, CAB39, CALN1, CBFA2T3, CD44, CIAO3, CLIC5, CPNE2, DRAM1, DSC2, DSC3, ELK3, EPN2, EPOR, FBN2, FKBP1A, FUCA1, GBA3, GNG7, H1-0,
HAP1, HMG20A, IDI1, INO80, KASH5, KCNN1, KNTC1, LONRF1, MAPK13, MDK, MEF2C, MIB1, MYO10, MYOCD, NOVA1, NR3C2, NRN1, PCLO, PDLIM7, PIK3C3, PIM1, PRKCB, PTP4A3, PTPRK, RAG1,
SDC2, SH3GLB2, SLC12A2, TCFL5, TERF2, TMED6, TNFRSF21, TNS1, TRANK1, TRNP1, TSPYL5, TUSC3, VGLL4, VKORC1L1, WBP1L, ZBTB34
